PLK4 human kinase ARCHS4 coexpression
Homo sapiens, Enrichr library ARCHS4 Kinases Coexp

Set type: genes whose expression correlates most with the named gene across public RNA-seq samples
Resource: http://amp.pharm.mssm.edu/archs4

Genes (299):
LDHB, E2F8, CENPQ, KIFC1, CSE1L, CDK2, NCAPH, ANAPC1, RAD54L, TICRR, INCENP, NCAPG, TOP2A, SRSF3, MMS22L, HSP90AB1, EXO1, HMMR, LIG1, DHFRP1, HELLS, ATAD2, MTHFD2, MAD2L1, CIP2A,
KIF22, PARP1, PRKDC, MCM2, CCT2, UBA2, KIF4A, CEP55, BUB1B, SNX5, RUMY4, PA2G4, HEATR1, AURKB, RFC3, MCM8, ILF3, CBX3, SPAG5, EXOSC9, NEMP1, PIMREG, SMC4, ZWILCH, NEIL3,
CCNB1, SERBP1, HSPD1, POLA1, NSD2, NUDT21, SNRNP40, SET, PCNA, BARD1, AURKA, SMC2, NAA50, TARS1, CDCA4, HNRNPA1, PPIL1, MIS18A, CCT8, CENPU, KIF20B, RFC4, RFWD3, CDCA7, HNRNPA2B1,
SRSF10, PARPBP, EZH2, HAUS6, ARHGAP11A, MASTL, LMNB1, CENPN, GMPS, CKAP5, CCT6A, NOLC1, TOPBP1, NDC80, PRIM1, RNASEH2A, ANP32E, RACGAP1, ZGRF1, DDX21, CDK1, BUB3, VRK1, BLM, DSN1,
CCT5, DDIAS, MTFR2, HNRNPF, HNRNPU, GTSE1, HASPIN, PTGES3, PBK, KIF15, CCT4, CDKN3, POLQ, CDCA3, OIP5, USP1, NCAPD2, CDC6, ECT2, MELK, RRM1, DIAPH3, RRM2, BRCA1, TIMELESS,
PSMA4, TRIM59, MCM4, GLO1, SHCBP1, DHFR, CTPS1, NONO, CDC45, MSH2, TRA2B, MCM6, RMI2, RAN, RAD54B, CKS2, PRR11, ZNF367, XRCC6, CCT7, FEN1, NUP153, BUB1, KPNB1, LBR,
ATIC, HAT1, ETF1, NDC1, ABCE1, ESCO2, DEK, KIF14, CKAP2, WDHD1, CKAP2L, TFDP1, DTL, PCLAF, RUMY1, CHEK1, HMGB1, UBE2C, SYNCRIP, CDC7, HMGB2, MCM7, DNAJC9, CBX5, ORC1,
WDR43, MCM3, SMARCC1, GART, H2AZ1, STIL, TYMS, DHX9, IPO5, SINHCAF, GMNN, FANCD2, CCNF, DSCC1, DHX15, KNTC1, KPNA2, SGO1, DNA2, NUF2, MGME1, PPAT, CLSPN, ESPL1, RCC2,
CDCA8, XRCC5, LARS1, FBXO5, NUP205, BRCA2, KIF20A, SKA3, WDR76, PPIA, CENPE, ANLN, G3BP1, MKI67, SGO2, TUBA1B, RUMY2, CCNE2, CDC25A, KIF2C, RFC5, NPM1, UBE2T, ERCC6L, HNRNPC,
ARHGAP19, HNRNPAB, RBBP8, CCNA2, FAM111B, C18orf54, CKS1B, PAICS, ZWINT, TROAP, MYBL2, TPX2, BIRC5, SAE1, GINS2, DEPDC1B, SRPK1, ATAD5, SASS6, MND1, RUMY3, XPO1, MIS18BP1, NCAPG2, PLK1,
FOXM1, SF3B3, KIF23, HNRNPR, TRIP13, PRPF40A, TTK, CHAF1A, DLGAP5, TUBB, CDCA5, ASPM, PUS7, SRSF1, GINS1, CDCA7L, TCF19, KNSTRN, CCT3, CDC20, MSH6, SPDL1, SUPT16H, PSRC1, SSRP1,
FANCA, DEPDC1, CENPO, NUP50, MCM10, CDCA2, SRSF2, SACK1D, EIF2S1, NUP155, RCC1, FANCI, NCAPD3, CCNB2, IQGAP3, KIF24, ILF2, TMPO, IARS1, NASP, HJURP, RAD51AP1, NUSAP1, HNRNPD
